Organism: Homo sapiens
Source: miEAA, miRTarBase mature

microRNAs (1):
hsa-miR-22-3p

microRNA set: MECOM
